# block

Organism: Homo sapiens
Source: Harmonizome dataset GeneRIF Biological Term Annotations
Set type: biological term
Association: gene-biological term associations from literature-supported statements describing functions of genes
Measurement: association by literature curation

A block or batch is an experimental unit arrangement into a group which is similar to one another. Typically, a blocking factor is a source of variability that is not of primary interest to the experimenter. An example of a blocking factor might be the sex of a patient; by blocking on sex, this source of variability is controlled for, thus leading to greater accuracy. (Experimental Factor Ontology, EFO_0005067)

Genes (495):
CXCL12, IL12B, VCP, ANXA1, IFNL3, RAB1A, IGFBP3, KDM2A, MECP2, NOTCH4, CREB1, ETV6, DEFA1, CCNB1, PPP2R2A, MAT2A, CDH13, APP, CDK4, HMGN3, NKAPL, ALK, KCNA7, TLR9, HSPA1A,
PDGFRA, KDR, TRAF3, BTRC, NFKB1, STAT6, PCBP1, XPO1, PRIMPOL, SPRED2, AKT2, HCN4, ADRA2B, IFNA2, GLI1, UBE3A, USF1, FGFR4, HIF1A, SIRPA, ITGAM, SPINT2, CACNA1C, CD3D, PRDX1,
PPARGC1A, RASGRP1, CDK2, BCL2, SPRED1, MDM2, PAX5, CLN6, TNFSF11, MYD88, NOTCH1, GADD45B, HLA-C, USF2, MPO, IDH1, TRPM7, WRN, SFTPA1, FSHR, RPS6KA1, CYP3A4, TP53, HSPB7, CHEK1,
SIAH1, IRAK1, CCND1, IL2, SOCS7, PRKRA, ADRA2A, CDKN2A, CACNA1D, IL15, VRK1, EIF2AK2, PDE4A, WASL, CFLAR, NOS3, NR3C2, TLR7, TRPM2, CXCL10, CCND3, MYCN, E4F1, A2M, MC1R,
KCNN3, CHRNA7, KCNA5, UNC13A, PEG3, APOBEC3F, CDC20, FASN, THRB, KIR2DL4, VDR, DUX4L1, STAP2, IL3RA, YBX3, PIAS1, FGFR1, NR1D1, AR, DES, MME, DCLRE1C, PRKG2, GNMT, IL7,
FBXO5, VHL, NFATC1, LPA, ABCG2, TPH1, IL21, TPPP, SUMO1, RGS7BP, SELPLG, NGB, BOP1, HLA-B, MTHFR, NRG1, RO60, SMAD4, F3, IGF2R, FAS, MXD4, NECTIN1, CKMT1B, FHL2,
KDM1A, ATR, HTT, ZBTB17, NXF5, SPRY2, SAR1A, MAP2K7, XRCC4, ATM, PPARG, SAMHD1, IFNB1, IL27RA, HRH4, CCKBR, PLVAP, CALHM1, MARVELD2, RCOR1, GATA1, NKX2-5, VAPB, SPI1, ICOS,
RNR2, GPC3, FOS, MTR, PLAC1, CCL2, CHEK2, SLCO1B1, BAX, CD244, AVPR2, MKNK1, FCP1, RAC1, CREB3L1, TXN, TNF, RUNX2, ITGA5, CLCN1, FXN, SMAD2, BACE1, BMI1, FASLG,
BCL2L12, PTPN11, NDUFA13, CCL22, HAVCR2, P2RX1, ROCK2, GCLC, HNRNPC, CXCR4, SSBP2, PKD1, TLR4, PGF, LIN28A, RBFOX1, ERBB4, C3, PLXNB1, ACKR3, MAPK3, TP73, NUTM1, RAD9B, TGFBR2,
APOBEC3H, HBEGF, PTGS2, CD209, PTPRA, IFI16, BIRC5, WFS1, LRP8, CRYAB, BMF, HBB, TRPV4, SLC6A4, BRAF, TNFRSF1A, CEBPE, EDN1, CCNE1, MAPK14, TLN1, TICAM1, TRAF2, PTK2, SEMA3A,
SERPINC1, MAD2L1, GRIA3, CD9, MET, FCAR, LRRTM3, NOX1, KNG1, SCN5A, ZDHHC17, CEBPA, TFPI, SRC, CXCL8, CD82, CD1A, CRHR1, CBL, MLLT10, IK, NPSR1, BRD4, ERCC1, CLCN5,
RAD17, PIK3CA, P2RX7, HLA-G, TLR5, SLC2A4, ADAD1, ADAM10, SOCS3, DROSHA, PEBP1, PIP, ADRA2C, PANX1, RELA, PRKCA, XPA, DCTN1, SDHA, CDR2, CSF2RB, SPHK1, MMP9, ABCC8, CRHBP,
BCL6, CYP19A1, UBXN6, BCL2L1, PRNP, TOP1, KCNJ2, ECRG4, NR3C1, ACE, CAV1, LRRK2, CLEC1B, OGG1, ERBB2, LIG4, FLT1, PCBP2, MAP2K1, SERPINE2, CREBBP, HR, CD44, GABRA2, FTO,
KCNJ3, IRF8, IRS1, LTA, MN1, XIAP, DAPK1, IL1A, INPP4B, IFNG, CACNA1H, STAT1, KDM6B, USP17L2, HAVCR1, HSF1, LINGO1, TRPM4, CDC25C, IRF3, HMGB1, IFIH1, HPSE, RBFOX2, DEFA5,
CCNA2, MIF, EGR1, DIRAS3, CALR, PHB1, TREM1, IGFBP7, CTR9, BST2, CDKN1A, SNCA, LMNA, KIR2DL1, NFATC2, TLK1, SCGB2A2, EGF, VCL, CHUK, AKAP13, SCN4A, TRIM21, CRYGS, GJB2,
KCNH2, RPA2, EGFR, MDM4, RFX1, EP300, KCNK9, SOD1, REM1, IFNA1, CTNNB1, KAT2B, PLD3, TMPRSS11A, FHIT, STAT3, ERH, IL6, AKT1, NRP1, S100B, SERPINF1, BCHE, PICALM, PTPN22,
STUB1, RARA, CASR, TIMD4, AQP2, SND1, HSPB8, SMAD1, TPH2, APOBEC3G, TRIM5, SCN9A, PRPF8, IGF1R, CD47, PDCD6IP, IRF7, SHH, PSEN1, E2F1, PIK3CG, TLR3, ABCB1, DAXX, CCL26,
FASTKD4, BMP7, ITGA1, MAML2, PRKCE, BLTP1, CD40LG, IDDM8, IKBKB, AURKB, VEGFA, CR2, LTF, TNFRSF11A, TRPM5, TPP1, CSF1R, CLEC16A, ANGPTL3, MAD2L1BP, CDC25B, IL27, B2M, FMR1, ITGB2,
EGLN3, DKK1, MIR10A, NPPB, PML, TGFB1, LARS1, F2R, IDH2, MTDH, MIR29C, SKI, PLA2G4A, TAF5L, SRA1, SDHB, GFI1, CDK6, ZFX, RB1, MOG, NR1I3, CASP8, VWF, VLDLR,
TNFSF10, GRIK2, POT1, TGM2, IGF1, GBF1, MYC, GABRG1, ADRA1A, SMURF2, JAK1, FKRP, RUNX1, PXN, ATF2, TRPV1, BCL2L11, CD63, AFP, SEC24C
